endopeptidase inhibitor activity
Dictyostelium discoideum, Gene Ontology annotations

Binds to and stops, prevents or reduces the activity of an endopeptidase.

Identifier: GO:0004866
Parent terms: is a peptidase inhibitor activity; is a endopeptidase regulator activity
Child terms with annotated genes: serine-type endopeptidase inhibitor activity (2); cysteine-type endopeptidase inhibitor activity (5)
Aspect: molecular function
Evidence codes: IEA electronic annotation

Genes annotated directly: enables, IEA (7):
- cpiB (cystatin A2)
- DDB_G0269462 (ubiquitin domain-containing protein)
- cpras2 (Ras GTPase domain-containing protein)
- cpiC (cystatin A3)
- psmF1 (proteasome inhibitor PI31 subunit)
- cpiA (cystatin A1)
- DDB_G0287873 (hypothetical protein)

Further genes annotated to more specific terms (2):
- DDB_G0284549 (rare lipoprotein A domain-containing protein)
- DDB_G0284479 (hypothetical protein)
